Organism: Homo sapiens
Source: miEAA, NPInter mature

microRNAs (35):
- hsa-miR-589-3p
- hsa-miR-106a-3p
- hsa-miR-519b-3p
- hsa-miR-184
- hsa-miR-1182
- hsa-miR-302b-3p
- hsa-miR-3199
- hsa-miR-3123
- hsa-miR-500b-5p
- hsa-miR-562
- hsa-miR-302d-3p
- hsa-miR-519c-3p
- hsa-miR-17-3p
- hsa-miR-758-3p
- hsa-miR-548m
- hsa-miR-767-3p
- hsa-miR-3126-3p
- hsa-miR-20b-3p
- hsa-miR-98-5p
- hsa-miR-500a-3p
- hsa-miR-4320
- hsa-miR-3125
- hsa-miR-216b-5p
- hsa-miR-29b-2-5p
- hsa-miR-20a-3p
- hsa-miR-93-3p
- hsa-miR-362-3p
- hsa-miR-578
- hsa-miR-519a-3p
- hsa-miR-519d-3p
- hsa-miR-124-3p
- hsa-miR-106b-3p
- hsa-miR-1276
- hsa-miR-526b-3p
- hsa-miR-186-3p

microRNA set: NPHP3
